Organism: Homo sapiens
Source: Harmonizome dataset GAD Gene-Disease Associations
Set type: disease
Association: gene-disease associations curated from genetic association studies
Measurement: genetic association by data aggregation from genome-wide association and other genetic association studies

Genes (36):
- ACE (angiotensin I converting enzyme)
- ACOXL (acyl-CoA oxidase like)
- AGT (angiotensinogen)
- AGTR1 (angiotensin II receptor type 1)
- AGTR2 (angiotensin II receptor type 2)
- BDKRB1 (bradykinin receptor B1)
- C1GALT1 (core 1 synthase, glycoprotein-N-acetylgalactosamine 3-beta-galactosyltransferase 1)
- C1GALT1C1 (C1GALT1 specific chaperone 1)
- CFH (complement factor H)
- GCM1 (GCM transcription factor 1)
- HCG9 (HLA complex group 9)
- HLA-B (major histocompatibility complex, class I, B)
- HLA-DRB1 (major histocompatibility complex, class II, DR beta 1)
- HMOX1 (heme oxygenase 1)
- HORMAD2 (HORMA domain containing 2)
- ICAM1 (intercellular adhesion molecule 1)
- IL1A (interleukin 1 alpha)
- IL1B (interleukin 1 beta)
- IL1RN (interleukin 1 receptor antagonist)
- IL5RA (interleukin 5 receptor subunit alpha)
- ITGA2 (integrin subunit alpha 2)
- MPDU1 (mannose-P-dolichol utilization defect 1)
- MTMR3 (myotubularin related protein 3)
- NOS3 (nitric oxide synthase 3)
- NPHS1 (NPHS1 adhesion molecule, nephrin)
- PSMB8 (proteasome 20S subunit beta 8)
- SERPINB7 (serpin family B member 7)
- SOX15 (SRY-box transcription factor 15)
- ST6GALNAC2 (ST6 N-acetylgalactosaminide alpha-2,6-sialyltransferase 2)
- TGFB1 (transforming growth factor beta 1)
- TNFRSF6B (TNF receptor superfamily member 6b)
- TNFSF12-TNFSF13 (TNFSF12-TNFSF13 readthrough)
- TNFSF13 (TNF superfamily member 13)
- TNR (tenascin R)
- TRAC (T cell receptor alpha constant)
- TRDN (triadin)

Set: glomerulonephritis, iga
